Organism: Homo sapiens
Source: Harmonizome dataset CCLE Cell Line Gene Mutation Profiles
Set type: cell line
Association: gene-cell line associations by mutation of gene in cell line
Measurement: gene mutation by hybrid capture sequencing

Genes (84):
- AAK1 (AP2 associated kinase 1)
- ACACA (acetyl-CoA carboxylase alpha)
- ADAM17 (ADAM metallopeptidase domain 17)
- ADAM28 (ADAM metallopeptidase domain 28)
- ADGRG4 (adhesion G protein-coupled receptor G4)
- AKAP12 (A-kinase anchoring protein 12)
- ALPK2 (alpha kinase 2)
- ATM (ATM serine/threonine kinase)
- BIRC6 (baculoviral IAP repeat containing 6)
- BRD2 (bromodomain containing 2)
- CCND2 (cyclin D2)
- CD79B (CD79b molecule)
- CEP43 (centrosomal protein 43)
- CLTCL1 (clathrin heavy chain like 1)
- COQ8A (coenzyme Q8A)
- CREB3L2 (cAMP responsive element binding protein 3 like 2)
- CYP1A2 (cytochrome P450 family 1 subfamily A member 2)
- DLL1 (delta like canonical Notch ligand 1)
- DMPK (DM1 protein kinase)
- DYRK1A (dual specificity tyrosine phosphorylation regulated kinase 1A)
- EDN1 (endothelin 1)
- EHBP1 (EH domain binding protein 1)
- EIF4E (eukaryotic translation initiation factor 4E)
- EPHA6 (EPH receptor A6)
- FGFR3 (fibroblast growth factor receptor 3)
- FLI1 (Fli-1 proto-oncogene, ETS transcription factor)
- FN1 (fibronectin 1)
- GCNT2 (glucosaminyl (N-acetyl) transferase 2 (I blood group))
- GRIA3 (glutamate ionotropic receptor AMPA type subunit 3)
- GRK6 (G protein-coupled receptor kinase 6)
- GUCY2C (guanylate cyclase 2C)
- HERC2 (HECT and RLD domain containing E3 ubiquitin protein ligase 2)
- HIF1A (hypoxia inducible factor 1 subunit alpha)
- HIPK4 (homeodomain interacting protein kinase 4)
- HNF1A (HNF1 homeobox A)
- HSP90B1 (heat shock protein 90 beta family member 1)
- IL21R (interleukin 21 receptor)
- ILK (integrin linked kinase)
- ITGB4 (integrin subunit beta 4)
- KLK7 (kallikrein related peptidase 7)
- MAML2 (mastermind like transcriptional coactivator 2)
- MAML3 (mastermind like transcriptional coactivator 3)
- MAP3K1 (mitogen-activated protein kinase kinase kinase 1)
- MAPKAPK2 (MAPK activated protein kinase 2)
- MAPKAPK3 (MAPK activated protein kinase 3)
- MAPKBP1 (mitogen-activated protein kinase binding protein 1)
- MCF2 (MCF.2 cell line derived transforming sequence)
- MECOM (MDS1 and EVI1 complex locus)
- MGA (MAX dimerization protein MGA)
- MSI2 (musashi RNA binding protein 2)
- NCAM1 (neural cell adhesion molecule 1)
- NCOA3 (nuclear receptor coactivator 3)
- NEK3 (NIMA related kinase 3)
- NEK9 (NIMA related kinase 9)
- NFATC1 (nuclear factor of activated T cells 1)
- NPR1 (natriuretic peptide receptor 1)
- NR1H2 (nuclear receptor subfamily 1 group H member 2)
- PAX3 (paired box 3)
- PDGFRA (platelet derived growth factor receptor alpha)
- PDK4 (pyruvate dehydrogenase kinase 4)
- PDZRN4 (PDZ domain containing ring finger 4)
- PLCB2 (phospholipase C beta 2)
- PMS1 (PMS1 homolog 1, mismatch repair system component)
- PRKD3 (protein kinase D3)
- PRKDC (protein kinase, DNA-activated, catalytic subunit)
- RBPJ (recombination signal binding protein for immunoglobulin kappa J region)
- RPS6KA5 (ribosomal protein S6 kinase A5)
- SEPTIN9 (septin 9)
- SMARCA4 (SWI/SNF related BAF chromatin remodeling complex subunit ATPase 4)
- SRC (SRC proto-oncogene, non-receptor tyrosine kinase)
- STAT1 (signal transducer and activator of transcription 1)
- STK25 (serine/threonine kinase 25)
- STK31 (serine/threonine kinase 31)
- TAF1 (TATA-box binding protein associated factor 1)
- TCF21 (transcription factor 21)
- TGFB2 (transforming growth factor beta 2)
- TIAM1 (TIAM Rac1 associated GEF 1)
- TP63 (tumor protein p63)
- TRPS1 (transcriptional repressor GATA binding 1)
- TSC2 (TSC complex subunit 2)
- TTN (titin)
- UNC13C (unc-13 homolog C)
- VEGFC (vascular endothelial growth factor C)
- ZBTB16 (zinc finger and BTB domain containing 16)

Set: IMR32
Human neuroblastoma, established from an abdominal mass (diagnosed as neuroblastoma) of a 1-year-old caucasian boy in 1967. (BRENDA Tissue and Enzyme Source Ontology, BTO_0000934)
